# PMC4496176-oncotarget-06-8687-s002.xls-breast up-regulated-Unnamed 15

Organism: Homo sapiens
Source: Enrichr library Rummagene signatures
Set type: gene sets mined from supplementary tables of open-access papers
Resource: https://rummagene.com/

Labelled up (74):
- SLC4A5 (solute carrier family 4 member 5)
- UGT2B11 (UDP glucuronosyltransferase family 2 member B11)
- ADCY8 (adenylate cyclase 8)
- CA2 (carbonic anhydrase 2)
- ADCY1 (adenylate cyclase 1)
- SLCO1B7 (solute carrier organic anion transporter family member 1B7 (putative))
- NR1H4 (nuclear receptor subfamily 1 group H member 4)
- ABCB11 (ATP binding cassette subfamily B member 11)
- SLCO1B3 (solute carrier organic anion transporter family member 1B3)
- CFTR (CF transmembrane conductance regulator)
- ADCY3 (adenylate cyclase 3)
- SCTR (secretin receptor)
- SLC10A2 (solute carrier family 10 member 2)
- SLC5A1 (solute carrier family 5 member 1)
- FXYD2 (FXYD domain containing ion transport regulator 2)
- PRKACA (protein kinase cAMP-activated catalytic subunit alpha)
- SLCO1A2 (solute carrier organic anion transporter family member 1A2)
- RXRA (retinoid X receptor alpha)
- SLCO1B1 (solute carrier organic anion transporter family member 1B1)
- SLC9A3 (solute carrier family 9 member A3)
- UGT2B4 (UDP glucuronosyltransferase family 2 member B4)
- ADCY4 (adenylate cyclase 4)
- AQP9 (aquaporin 9)
- ATP1B3 (ATPase Na+/K+ transporting subunit beta 3)
- UGT2B28 (UDP glucuronosyltransferase family 2 member B28)
- SLC51A (solute carrier family 51 member A)
- PRKACB (protein kinase cAMP-activated catalytic subunit beta)
- ABCB1 (ATP binding cassette subfamily B member 1)
- KCNN2 (potassium calcium-activated channel subfamily N member 2)
- UGT2B15 (UDP glucuronosyltransferase family 2 member B15)
- ABCG8 (ATP binding cassette subfamily G member 8)
- SLC22A1 (solute carrier family 22 member 1)
- ABCC3 (ATP binding cassette subfamily C member 3)
- AQP1 (aquaporin 1 (Colton blood group))
- SLC10A1 (solute carrier family 10 member 1)
- ABCG5 (ATP binding cassette subfamily G member 5)
- ABCB4 (ATP binding cassette subfamily B member 4)
- ATP1B4 (ATPase Na+/K+ transporting family member beta 4)
- LDLR (low density lipoprotein receptor)
- ADCY6 (adenylate cyclase 6)
- SLC27A5 (solute carrier family 27 member 5)
- ATP1A2 (ATPase Na+/K+ transporting subunit alpha 2)
- SLC2A1 (solute carrier family 2 member 1)
- ATP1A4 (ATPase Na+/K+ transporting subunit alpha 4)
- PRKX (protein kinase cAMP-dependent X-linked catalytic subunit)
- UGT2B7 (UDP glucuronosyltransferase family 2 member B7)
- SCARB1 (scavenger receptor class B member 1)
- SLC51B (SLC51 subunit beta)
- ABCC4 (ATP binding cassette subfamily C member 4 (PEL blood group))
- EPHX1 (epoxide hydrolase 1)
- HMGCR (3-hydroxy-3-methylglutaryl-CoA reductase)
- ABCG2 (ATP binding cassette subfamily G member 2 (JR blood group))
- ATP1A3 (ATPase Na+/K+ transporting subunit alpha 3)
- ADCY9 (adenylate cyclase 9)
- ATP1A1 (ATPase Na+/K+ transporting subunit alpha 1)
- AQP8 (aquaporin 8)
- SLC4A4 (solute carrier family 4 member 4)
- SLC22A7 (solute carrier family 22 member 7)
- ATP1B2 (ATPase Na+/K+ transporting subunit beta 2)
- NR0B2 (nuclear receptor subfamily 0 group B member 2)
- SULT2A1 (sulfotransferase family 2A member 1)
- BAAT (bile acid-CoA:amino acid N-acyltransferase)
- AQP4 (aquaporin 4)
- ATP1B1 (ATPase Na+/K+ transporting subunit beta 1)
- SLC22A8 (solute carrier family 22 member 8)
- SLC4A2 (solute carrier family 4 member 2)
- UGT2B17 (UDP glucuronosyltransferase family 2 member B17)
- NCEH1 (neutral cholesterol ester hydrolase 1)
- ADCY5 (adenylate cyclase 5)
- ABCC2 (ATP binding cassette subfamily C member 2)
- UGT2B10 (UDP glucuronosyltransferase family 2 member B10)
- ADCY7 (adenylate cyclase 7)
- PRKY (protein kinase Y-linked (pseudogene))
- CYP7A1 (cytochrome P450 family 7 subfamily A member 1)

Study: PMC4496176
